mitochondrial RNA catabolic process
Arabidopsis thaliana, Gene Ontology annotations

The chemical reactions and pathways resulting in the breakdown of RNA transcribed from the mitochondrial genome and occurring in the mitochondrion.

Identifier: GO:0000957
Parent terms: is a mitochondrial RNA metabolic process; is a RNA catabolic process
Child terms with annotated genes: mitochondrial mRNA catabolic process (2)
Aspect: biological process
Evidence codes: IBA biological aspect of ancestor; IMP mutant phenotype

Genes annotated directly (1):
- AT5G14580 (polyribonucleotide nucleotidyltransferase): involved in, IMP PMID:16537927

Genes annotated directly: involved in, IBA (6):
AT1G15870 AT2G39790 AT2G39795 AT2G46190 AT5G02050 AT5G05990

Further genes annotated to more specific terms (1):
RIF10
